Organism: Drosophila melanogaster
Source: Gene Ontology annotations
Aspect: biological process
Evidence codes: IMP mutant phenotype

Genes annotated directly (1):
- RabX1 (RabX1): involved in, IMP PMID:32059769

GO term: endosome membrane tubulation
A membrane tubulation process occurring in an endosome membrane.
Identifier: GO:0097750
Synonyms: endosomal membrane tubulation
Parent terms: is a endosome organization; is a membrane tubulation
